Organism: Mus musculus
Source: singleCellBase
Tissue: Kidney

Markers, PMID 32970632 (2):
Irr8, Siglecn

Markers, PMID 33301705 (2):
- Siglech (sialic acid binding Ig-like lectin H)
- Cd300c (CD300C molecule)

Cell type: Plasmacytoid dentritic cells, Kidney
Papers: Single cell transcriptomics of Mouse kidney transplants reveals a myeloid cell pathway for transplant rejection | The Nuclear Receptor ESRRA Protects from Kidney Disease by Coupling Metabolism and Differentiation
